# HNF4A (hepatocyte nuclear factor 4 alpha) (part 8 of 8)

Organism: Homo sapiens
Source: GTRD 20.06
Method: at least one ChIP-seq meta-cluster of the factor in the promoter, -1000 to +100 bp from the transcription start site

Bound genes, continued:
SPINK2, SPINK4, SPINK5, SPINK7, SPINK9, SPINT1, SPINT1-AS1, SPINT2, SPIRE1, SPIRE2, SPMIP10, SPMIP11, SPMIP3P1, SPMIP4, SPMIP6, SPMIP8, SPNS1, SPNS2, SPNS3, SPO11, SPOCD1, SPOCK1, SPOCK2, SPON2, SPOP,
SPOPL, SPOUT1, SPP1, SPP2, SPPL2A, SPPL2B, SPPL3, SPR, SPRED1, SPRED2, SPRED3, SPRING1, SPRR1B, SPRR3, SPRTN, SPRY1, SPRY2, SPRY4, SPRYD3, SPRYD4, SPRYD7, SPSB1, SPSB3, SPSB4, SPTAN1,
SPTB, SPTBN1, SPTBN2, SPTBN4, SPTLC1, SPTLC1P1, SPTLC2, SPTLC3, SPTSSA, SPTSSB, SPTY2D1, SPX, SQLE, SQLE-DT, SQOR, SQSTM1, SRA1, SRARP, SRBD1, SRC, SRCAP, SRCAP-AS1, SRCIN1, SRD5A1, SRD5A3,
SRD5A3-AS1, SREBF1, SREBF2, SREK1, SREK1IP1, SREK1IP1P2, SRF, SRFBP1, SRGAP1, SRGAP2, SRGAP2C, SRGAP3, SRGAP3-AS2, SRGAP3-AS3, SRI, SRM, SRP14, SRP14-DT, SRP19, SRP54, SRP68, SRP72, SRP72P2, SRP9, SRPK1,
SRPK2, SRPK3, SRPRA, SRPRB, SRPX, SRPX2, SRR, SRRD, SRRM1, SRRM1P1, SRRM2, SRRM2-AS1, SRRM3, SRRM5, SRRT, SRSF1, SRSF10, SRSF11, SRSF12, SRSF2, SRSF3, SRSF4, SRSF5, SRSF6, SRSF7,
SRSF8, SRSF9, SRXN1, SS18, SS18L1, SS18L2, SS18L2P2, SSB, SSBP1, SSBP2, SSBP3, SSBP4, SSC4D, SSC5D, SSH1, SSH2, SSH3, SSNA1, SSPN, SSPN-AS1, SSPOP, SSR1, SSR2, SSR3, SSR4,
SSR4P1, SSRP1, SSTR1, SSTR3, SSTR5, SSTR5-AS1, SSU72, SSU72-AS1, SSUH2, SSX1, SSX2IP, ST13, ST14, ST18, ST20, ST20-MTHFS, ST3GAL1, ST3GAL2, ST3GAL3, ST3GAL4, ST3GAL5, ST3GAL6, ST6GAL1, ST6GALNAC1, ST6GALNAC2,
ST6GALNAC3, ST6GALNAC4, ST6GALNAC4P1, ST6GALNAC6, ST7-AS1, ST7-OT4, ST7L, ST8SIA1, ST8SIA6-AS1, STAB1, STAB2, STAC, STAG1, STAG1-DT, STAG2, STAG3, STAG3L3, STAG3L4, STAG3L5P, STAM, STAM-DT, STAM2, STAMBP, STAP2, STAR,
STARD10, STARD13, STARD13-AS, STARD3, STARD3NL, STARD4, STARD5, STARD6, STARD7, STARD9, STAT1, STAT2, STAT3, STAT4, STAT4-AS1, STAT5A, STAT5B, STAT6, STAU1, STAU2, STAU2-AS1, STC1, STC2, STEAP1, STEAP1B-AS1,
STEAP2, STEAP2-AS1, STEAP3, STEAP4, STEEP1, STIL, STIM1, STIM1-AS1, STIM2, STIM2-AS1, STIMATE, STIMATE-MUSTN1, STING1, STIP1, STK10, STK11, STK11IP, STK16, STK17A, STK17B, STK24, STK25, STK26, STK3, STK31,
STK32B, STK32C, STK33, STK35, STK36, STK38, STK38L, STK4, STK4-DT, STK40, STKLD1, STMN1, STMN3, STMND1, STMP1, STN1, STOM, STOML1, STOML2, STON2, STOX1, STOX2, STPG1, STPG2, STPG3,
STPG3-AS1, STPG4, STRA6, STRA8, STRADA, STRADB, STRAP, STRBP, STRC, STRIP1, STRIP2, STRN, STRN3, STRN4, STT3A, STT3A-AS1, STT3B, STUB1, STUM, STX10, STX11, STX12, STX16, STX16-NPEPL1, STX17,
STX18, STX18-AS1, STX19, STX1A, STX1B, STX2, STX3, STX4, STX5, STX5-DT, STX6, STX7, STX8, STXBP1, STXBP2, STXBP3, STXBP4, STXBP5, STXBP5-AS1, STXBP5L, STXBP6, STYK1, STYX, STYXL1, STYXL2,
SUB1, SUCLA2, SUCLA2-AS1, SUCLG1, SUCLG2, SUCLG2-DT, SUCO, SUDS3, SUFU, SUGCT, SUGP1, SUGP2, SUGT1, SUGT1-DT, SUGT1P3, SUGT1P4-STRA6LP, SUGT1P4-STRA6LP-CCDC180, SULF1, SULF2, SULT1A1, SULT1A2, SULT1B1, SULT1C2, SULT1C4, SULT1C5P,
SULT1D1P, SULT1E1, SULT2A1, SULT2B1, SULT6B1, SUMF2, SUMO1, SUMO2, SUMO2P13, SUMO3, SUN1, SUN2, SUN3, SUOX, SUPT16H, SUPT20H, SUPT3H, SUPT4H1, SUPT5H, SUPT6H, SUPT7L, SUPV3L1, SURF1, SURF2, SURF4,
SUSD1, SUSD2, SUSD3, SUSD6, SUV39H1, SUV39H2, SUZ12, SV2B, SVBP, SVIL, SVIL-AS1, SVIP, SVOP, SVOPL, SWAP70, SWI5, SWSAP1, SWT1, SYAP1, SYBU, SYCE1L, SYCE2, SYCE3, SYCN, SYCP2,
SYDE2, SYF2, SYK, SYMPK, SYN2, SYN3, SYNCRIP, SYNDIG1L, SYNE1, SYNE2, SYNE3, SYNE3-AS1, SYNE4, SYNGAP1, SYNGR2, SYNGR3, SYNGR4, SYNJ1, SYNJ2, SYNJ2BP, SYNJ2BP-COX16, SYNM, SYNPO, SYNPO2, SYNPO2L,
SYNPR, SYNRG, SYP, SYP-AS1, SYPL1, SYPL1P2, SYPL2, SYS1, SYS1-DBNDD2, SYT1, SYT12, SYT13, SYT14, SYT17, SYT4, SYT5, SYT7, SYT8, SYT9, SYT9-AS1, SYTL1, SYTL2, SYTL3, SYTL4, SYTL5,
SYVN1, SZRD1, SZT2, SZT2-AS1, TAAR4P, TAB1, TAB2, TAB3, TACC1, TACC2, TACC3, TACO1, TACR1, TACR1-AS1, TACR2, TADA1, TADA2A, TADA2B, TADA3, TAF1, TAF10, TAF11, TAF12, TAF13, TAF15,
TAF1A, TAF1A-AS1, TAF1B, TAF1C, TAF1D, TAF2, TAF3, TAF4, TAF4B, TAF5, TAF5L, TAF6, TAF6L, TAF7, TAF8, TAF9, TAF9B, TAFA2, TAFA4, TAFA5, TAFAZZIN, TAGAP-AS1, TAGLN2, TALDO1, TAMALIN,
TAMM41, TANAR, TANC1, TANC2, TANGO2, TANGO6, TANK, TAOK1, TAOK2, TAOK3, TAP1, TAP2, TAPBP, TAPBPL, TAPT1, TAPT1-AS1, TARBP2, TARDBP, TARID, TARS1, TARS2, TARS3, TAS1R1, TAS1R3, TAS2R1,
TAS2R12P, TAS2R19, TAS2R62P, TASOR, TASOR2, TASP1, TAT, TAT-AS1, TATDN1, TATDN2, TATDN3, TAX1BP1, TAX1BP1-AS1, TAX1BP3, TBC1D1, TBC1D10A, TBC1D10B, TBC1D10C, TBC1D12, TBC1D13, TBC1D14, TBC1D15, TBC1D16, TBC1D17, TBC1D19,
TBC1D2, TBC1D20, TBC1D21, TBC1D22A, TBC1D22B, TBC1D23, TBC1D24, TBC1D25, TBC1D2B, TBC1D30, TBC1D31, TBC1D32, TBC1D4, TBC1D5, TBC1D8, TBC1D8-AS1, TBC1D8B, TBC1D9, TBC1D9-AS1, TBC1D9B, TBCA, TBCB, TBCC, TBCCD1, TBCD,
TBCEL, TBCK, TBK1, TBKBP1, TBL1X, TBL1XR1, TBL1Y, TBL2, TBL3, TBP, TBPL1, TBX1, TBX10, TBX15, TBX18, TBX19, TBX2, TBX3, TBX4, TBX5, TBX6, TBXA2R, TBXAS1, TC2N, TCAF1,
TCAIM, TCAM1P, TCAP, TCEA1, TCEA2, TCEAL1, TCEAL3, TCEAL4, TCEAL8, TCEAL8P1, TCEANC, TCEANC2, TCERG1, TCF12, TCF19, TCF23, TCF24, TCF25, TCF3, TCF4, TCF7, TCF7L1, TCF7L1-IT1, TCF7L2, TCFL5,
TCHP, TCIM, TCIRG1, TCN1, TCN2, TCOF1, TCP1, TCP10L, TCP11, TCP11L1, TCP11L2, TCTA, TCTN1, TCTN3, TDG, TDO2, TDP1, TDP2, TDRD1, TDRD10, TDRD3, TDRD5, TDRD7, TDRG1, TDRKH,
TDRKH-AS1, TDRP, TEAD1, TEAD2, TEAD4, TEC, TECPR1, TECPR2, TECR, TECTA, TEDC1, TEDC2, TEDC2-AS1, TEF, TEFM, TEK, TEKT2, TELO2, Telomerase-vert, TEN1, TEN1-CDK3, TENM1, TENM3, TENM4, TENT2,
TENT4A, TENT4B, TENT5A, TENT5B, TENT5C, TENT5C-DT, TENT5D, TEP1, TEPSIN, TERC, TERF1, TERF2, TERT, TES, TESC, TESK1, TESK2, TESMIN, TET1, TET2, TET3, TEX10, TEX12, TEX14, TEX14BP,
TEX15, TEX2, TEX22, TEX26-AS2, TEX261, TEX264, TEX30, TEX38, TEX41, TEX48, TEX51, TEX52, TEX53, TEX55, TEX9, TF, TFAM, TFAP2A, TFAP2B, TFAP2C, TFAP4, TFB1M, TFB2M, TFCP2, TFCP2L1,
TFDP1, TFDP2, TFE3, TFEB, TFEC, TFF1, TFF2, TFF3, TFG, TFIP11, TFIP11-DT, TFPI, TFPI2, TFPT, TFR2, TFRC, TG, TGDS, TGFA, TGFB1, TGFB3, TGFBI, TGFBR1, TGFBR2, TGFBR3,
TGFBRAP1, TGIF1, TGIF2, TGIF2-RAB5IF, TGILR, TGM1, TGM2, TGM3, TGM4, TGM5, TGOLN2, TGS1, TH, TH2LCRR, THADA, THAP1, THAP10, THAP11, THAP12, THAP2, THAP3, THAP4, THAP5, THAP6, THAP7,
THAP7-AS1, THAP8, THAP9, THAP9-AS1, THBD, THBS1, THBS2, THBS3, THBS3-AS1, THBS4, THBS4-AS1, THEM4, THEM6, THG1L, THNSL1, THNSL2, THOC1, THOC2, THOC3, THOC5, THOC6, THOC7, THOP1, THPO, THRA,
THRAP3, THRB, THRSP, THSD4, THSD7A, THSD7B, THTPA, THUMPD1, THUMPD2, THUMPD3, THUMPD3-AS1, THYN1, TIA1, TIAL1, TIAL1P1, TIAM1, TIAM1-AS1, TIAM2, TICAM1, TICRR, TIE1, TIFA, TIGAR, TIGD1, TIGD2,
TIGD3, TIGD4, TIGD5, TIGD6, TIGD7, TILRLS, TIMCC, TIMD4, TIMELESS, TIMM10, TIMM10B, TIMM13, TIMM17A, TIMM17B, TIMM21, TIMM22, TIMM23, TIMM23B, TIMM29, TIMM44, TIMM50, TIMM8A, TIMM8B, TIMM9, TIMMDC1,
TIMP1, TIMP2, TIMP3, TINAG, TINAGL1, TINCR, TINF2, TIPARP, TIPE1, TIPE2, TIPIN, TIPRL, TIRAP, TJAP1, TJP1, TJP2, TJP3, TK1, TK2, TKFC, TKT, TLCD1, TLCD2, TLCD3A, TLCD3B,
TLCD4, TLCD4-RWDD3, TLCD5, TLDC2, TLE1, TLE1-DT, TLE2, TLE3, TLE4, TLE5, TLE6, TLK1, TLK2, TLK2P2, TLL2, TLN1, TLN2, TLN2-AS2, TLNRD1, TLR1, TLR3, TLR4, TLR5, TLR6, TLR9,
TLX2, TM2D1, TM2D2, TM2D3, TM4SF1, TM4SF1-AS1, TM4SF19-AS1, TM4SF20, TM4SF4, TM4SF5, TM6SF2, TM7SF2, TM7SF3, TM9SF1, TM9SF2, TM9SF3, TM9SF4, TMA16, TMA7, TMBIM1, TMBIM4, TMBIM6, TMC1, TMC4, TMC5,
TMC5-AS1, TMC6, TMC7, TMC8, TMCC1, TMCC1-DT, TMCC2, TMCC3, TMCO1, TMCO2, TMCO4, TMCO5A, TMCO6, TMED1, TMED10, TMED2, TMED3, TMED4, TMED5, TMED6, TMED7, TMED7-TICAM2, TMED9, TMEM100, TMEM101,
TMEM102, TMEM105, TMEM106A, TMEM106B, TMEM106C, TMEM107, TMEM108, TMEM109, TMEM11, TMEM11-DT, TMEM115, TMEM116, TMEM117, TMEM120A, TMEM120B, TMEM121, TMEM123, TMEM123-DT, TMEM125, TMEM126A, TMEM126B, TMEM127, TMEM128, TMEM129, TMEM131,
TMEM131L, TMEM132A, TMEM132B, TMEM134, TMEM135, TMEM138, TMEM139, TMEM140, TMEM141, TMEM143, TMEM144, TMEM145, TMEM147, TMEM147-AS1, TMEM14A, TMEM14B, TMEM14B-DT, TMEM14C, TMEM150A, TMEM150B, TMEM154, TMEM158, TMEM160, TMEM161A, TMEM161B,
TMEM161B-DT, TMEM163, TMEM164, TMEM165, TMEM167A, TMEM167B, TMEM167B-DT, TMEM168, TMEM169, TMEM17, TMEM170A, TMEM170B, TMEM171, TMEM175, TMEM176A, TMEM176B, TMEM177, TMEM178A, TMEM178B, TMEM179, TMEM179B, TMEM18, TMEM18-DT, TMEM181, TMEM182,
TMEM183A, TMEM184A, TMEM184B, TMEM184B-AS1, TMEM184C, TMEM185B, TMEM186, TMEM187, TMEM191A, TMEM191B, TMEM191C, TMEM192, TMEM198, TMEM198B, TMEM200A, TMEM200B, TMEM200C, TMEM201, TMEM203, TMEM204, TMEM205, TMEM207, TMEM208, TMEM209, TMEM212,
TMEM213, TMEM214, TMEM216, TMEM217, TMEM218, TMEM219, TMEM220, TMEM220-AS1, TMEM221, TMEM222, TMEM223, TMEM229B, TMEM230, TMEM231, TMEM232, TMEM234, TMEM237, TMEM238L, TMEM242, TMEM243, TMEM245, TMEM248, TMEM248P1, TMEM25, TMEM250,
TMEM252, TMEM252-DT, TMEM253, TMEM254, TMEM255A, TMEM255B, TMEM256, TMEM258, TMEM259, TMEM26, TMEM260, TMEM263, TMEM263-DT, TMEM266, TMEM267, TMEM268, TMEM272, TMEM278, TMEM30A-DT, TMEM33, TMEM35B, TMEM37, TMEM38A, TMEM38B, TMEM39A,
TMEM39B, TMEM41A, TMEM41B, TMEM42, TMEM43, TMEM44, TMEM45A, TMEM45B, TMEM50B, TMEM51, TMEM51-AS1, TMEM51-AS2, TMEM52, TMEM53, TMEM54, TMEM59, TMEM60, TMEM62, TMEM63A, TMEM63B, TMEM64, TMEM65, TMEM67, TMEM68, TMEM69,
TMEM70, TMEM72, TMEM72-AS1, TMEM74B, TMEM79, TMEM80, TMEM82, TMEM86A, TMEM86B, TMEM87A, TMEM87B, TMEM8B, TMEM9, TMEM91, TMEM92, TMEM92-AS1, TMEM94, TMEM97, TMEM97P1, TMEM98, TMEM9B, TMF1, TMIE, TMIGD1, TMIGD3,
TMLHE, TMOD1, TMOD2, TMOD3, TMOD4, TMPO, TMPO-AS1, TMPOP2, TMPPE, TMPRSS11E, TMPRSS11F, TMPRSS12, TMPRSS13, TMPRSS3, TMPRSS4, TMPRSS5, TMPRSS6, TMPRSS7, TMPRSS9, TMSB10, TMSB4X, TMSB4XP4, TMT1A, TMT1B, TMTC1,
TMTC2, TMTC3, TMTC4, TMUB1, TMUB2, TMX1, TMX2, TMX2-CTNND1, TMX3, TMX4, TNC, TNFAIP1, TNFAIP2, TNFAIP3, TNFAIP8, TNFRSF10A, TNFRSF10A-DT, TNFRSF10B, TNFRSF10B-AS1, TNFRSF10C, TNFRSF10D, TNFRSF11A, TNFRSF11B, TNFRSF12A, TNFRSF13C,
TNFRSF14, TNFRSF19, TNFRSF1A, TNFRSF1B, TNFRSF21, TNFRSF6B, TNFRSF8, TNFSF10, TNFSF13, TNFSF14, TNFSF15, TNFSF4, TNFSF9, TNIK, TNIP1, TNIP2, TNK1, TNK2, TNKS, TNKS2, TNKS2-DT, TNNC1, TNNC2, TNNT1, TNNT2,
TNP1, TNPO1, TNPO2, TNPO3, TNRC18, TNRC6A, TNRC6B, TNRC6C, TNRC6C-AS1, TNS1, TNS2, TNS2-AS1, TNS3, TNS4, TOB1, TOB1-AS1, TOB2, TOE1, TOGARAM1, TOGARAM2, TOLLIP, TOM1, TOM1L1, TOM1L2, TOMM20,
TOMM20L, TOMM20P3, TOMM22, TOMM34, TOMM40, TOMM40L, TOMM5, TOMM6, TOMM7, TOMM70, TONSL, TOP1, TOP1MT, TOP2A, TOP2B, TOP3A, TOP3B, TOP6BL, TOPBP1, TOPORS, TOR1A, TOR1AIP1, TOR1AIP2, TOR1B, TOR2A,
TOR3A, TOR4A, TOX-DT, TOX3, TOX4, TP53, TP53BP1, TP53BP2, TP53I11, TP53I13, TP53I3, TP53INP1, TP53INP2, TP53RK, TP53TG1, TP53TG5, TP73, TPCN1, TPCN2, TPD52, TPD52L1, TPD52L2, TPGS1, TPGS2, TPH1,
TPH2, TPI1, TPI1P2, TPK1, TPM1, TPM2, TPM3, TPM3P9, TPM4, TPMT, TPP1, TPP2, TPPP, TPPP2, TPPP3, TPR, TPRA1, TPRG1, TPRG1L, TPRG1LP1, TPRKB, TPRN, TPRXL, TPSG1, TPST1,
TPST2, TPT1, TPX2, TRA2A, TRA2B, TRABD, TRABD-AS1, TRABD2B, TRAC, TRADD, TRAF1, TRAF2, TRAF3, TRAF3IP2, TRAF3IP2-AS1, TRAF3IP3, TRAF4, TRAF6, TRAF7, TRAIP, TRAJ2, TRAJ20, TRAJ21, TRAJ22, TRAJ26,
TRAJ52, TRAJ55, TRAJ7, TRAK1, TRAK2, TRAM1, TRAM2, TRAM2-AS1, TRANK1, TRAP1, TRAPPC1, TRAPPC10, TRAPPC11, TRAPPC12, TRAPPC13, TRAPPC14, TRAPPC2, TRAPPC2B, TRAPPC2L, TRAPPC3, TRAPPC3L, TRAPPC4, TRAPPC5, TRAPPC6A, TRAPPC6B,
TRAPPC8, TRAPPC9, TRAV13-1, TRAV3, TRAV30, TRAV33, TRAV41, TRAV6, TRBC1, TRBV13, TRBV14, TRBV20-1, TRBV20OR9-2, TRBV3-1, TRBV30, TRBV8-1, TRCG1P, TRCR1, TRDMT1, TRDN, TRDV1, TREH, TREM1, TREML1, TRERF1,
TREX1, TREX2, TRG-AS1, TRGV1, TRGV2, TRGV4, TRGV5P, TRGV7, TRGV9, TRIAP1, TRIB1, TRIB2, TRIB3, TRIDDENT, TRIM11, TRIM11-AS1, TRIM13, TRIM14, TRIM15, TRIM16, TRIM16L, TRIM2, TRIM23, TRIM24, TRIM25,
TRIM26, TRIM27, TRIM28, TRIM29, TRIM3, TRIM31, TRIM32, TRIM33, TRIM34, TRIM35, TRIM36, TRIM37, TRIM38, TRIM39, TRIM4, TRIM40, TRIM41, TRIM44, TRIM45, TRIM46, TRIM47, TRIM5, TRIM50, TRIM52, TRIM54,
TRIM55, TRIM56, TRIM59, TRIM59-IFT80, TRIM6, TRIM6-TRIM34, TRIM61, TRIM62, TRIM65, TRIM66, TRIM67, TRIM68, TRIM69, TRIM7, TRIM74, TRIM8, TRIM80P, TRIO, TRIOBP, TRIP10, TRIP11, TRIP12, TRIP13, TRIP4, TRIP6,
TRIR, TRIT1, TRMO, TRMT1, TRMT10A, TRMT10B, TRMT10C, TRMT11, TRMT112, TRMT112P8, TRMT13, TRMT1L, TRMT2A, TRMT44, TRMT5, TRMT6, TRMT61A, TRMT61B, TRMU, TRNAU1AP, TRNP1, TRNT1, TRO, TROAP, TRPA1,
TRPC1, TRPC3, TRPC4AP, TRPC5, TRPC5OS, TRPC6, TRPC6P1, TRPM4, TRPM7, TRPM8, TRPS1, TRPT1, TRPV2, TRPV3, TRPV4, TRUB1, TRUB2, TSACC, TSC1, TSC2, TSC22D1, TSC22D1-AS1, TSC22D2, TSC22D3, TSC22D4,
TSEN15, TSEN2, TSEN34, TSEN54, TSFM, TSG101, TSGA10, TSGA10IP, TSHR, TSHZ1, TSHZ2, TSKS, TSKU, TSKU-AS1, TSLIG1, TSLIG2, TSLIG3B, TSLIG3C, TSLP, TSN, TSNARE1, TSNAX, TSNAX-DISC1, TSNAX-DT, TSNAXIP1,
TSPAN1, TSPAN10, TSPAN12, TSPAN13, TSPAN14, TSPAN15, TSPAN17, TSPAN18, TSPAN2, TSPAN3, TSPAN31, TSPAN33, TSPAN4, TSPAN5, TSPAN6, TSPAN7, TSPAN8, TSPAN9, TSPEAR-AS1, TSPO, TSPOAP1, TSPOAP1-AS1, TSPY26P, TSPYL1, TSPYL2,
TSPYL4, TSR1, TSR2, TSR3, TSSC2, TSSC4, TSSK3, TSSK6, TST, TSTD1, TSTD2, TSTD3, TTBK1, TTBK2, TTC1, TTC12, TTC12-DT, TTC13, TTC14, TTC14-DT, TTC16, TTC17, TTC19, TTC21A, TTC21B,
TTC22, TTC23, TTC23L, TTC23L-AS1, TTC24, TTC27, TTC28, TTC28-AS1, TTC3, TTC31, TTC32, TTC33, TTC34, TTC36, TTC36-AS1, TTC38, TTC39A, TTC39A-AS1, TTC39B, TTC39C, TTC39C-AS1, TTC4, TTC41P, TTC5, TTC6,
TTC7A, TTC7B, TTC7B-AS1, TTC8, TTC9, TTC9-DT, TTC9C, TTF1, TTF2, TTI1, TTI2, TTK, TTL, TTLL1, TTLL11, TTLL12, TTLL13, TTLL3, TTLL4, TTLL5, TTLL6, TTLL7-IT1, TTLL9, TTPA, TTPAL,
TTR, TTTY14, TTTY4B, TTYH1, TTYH2, TTYH3, TUB, TUBA1A, TUBA1B, TUBA1C, TUBA3FP, TUBA3GP, TUBA4A, TUBA4B, TUBAL3, TUBAP6, TUBB, TUBB2A, TUBB2B, TUBB2BP1, TUBB3, TUBB4A, TUBB4B, TUBB8P1, TUBBP9,
TUBD1, TUBE1, TUBG1, TUBG2, TUBGCP2, TUBGCP3, TUBGCP4, TUBGCP5, TUBGCP6, TUFM, TUFT1, TULP2, TULP3, TULP4, TUSC1, TUSC2, TUSC7, TUT1, TUT7, TVP23B, TVP23C, TVP23C-CDRT4, TWF1, TWF2, TWF2-DT,
TWNK, TWSG1, TWSG1-DT, TXK, TXLNA, TXLNB, TXLNG, TXN, TXN2, TXNDC11, TXNDC12, TXNDC15, TXNDC16, TXNDC17, TXNDC5, TXNDC9, TXNIP, TXNL1, TXNL4A, TXNL4B, TXNRD1, TXNRD1-AS1, TXNRD2, TXNRD3, TYK2,
TYMP, TYMS, TYRO3, TYSND1, TYW1, TYW1B, TYW2, TYW3, TYW5, TZMP1, U2AF1L4, U2AF2, U2SURP, U2SURP-AS1, U47924.1, U47924.2, U7, U73169.1, U8, U91324.1, U95743.1, UACA, UAP1, UAP1L1, UBA1,
UBA2, UBA3, UBA5, UBA52, UBA6, UBA6-DT, UBA7, UBAC1, UBAC2, UBAC2-AS1, UBALD1, UBALD2, UBAP1, UBAP1L, UBAP2, UBAP2L, UBASH3B, UBB, UBC, UBE2A, UBE2B, UBE2C, UBE2D1, UBE2D2, UBE2D3,
UBE2D4, UBE2E1, UBE2E2, UBE2E2-DT, UBE2E3, UBE2F, UBE2F-SCLY, UBE2G1, UBE2G2, UBE2H, UBE2I, UBE2I-AS1, UBE2J1, UBE2J2, UBE2K, UBE2L3, UBE2L5, UBE2L6, UBE2M, UBE2N, UBE2O, UBE2Q1, UBE2Q2P1, UBE2Q2P7, UBE2R2,
UBE2S, UBE2T, UBE2V1, UBE2V1P4, UBE2V2, UBE2W, UBE2Z, UBE3A, UBE3B, UBE3C, UBE3D, UBE4A, UBE4B, UBFD1, UBIAD1, UBL3, UBL4A, UBL5, UBL7, UBL7-DT, UBLCP1, UBN1, UBN2, UBOX5, UBP1,
UBQLN1, UBQLN1-AS1, UBQLN2, UBQLN4, UBR1, UBR2, UBR3, UBR4, UBR5, UBR7, UBTD1, UBTD2, UBTF, UBXN1, UBXN10, UBXN10-AS1, UBXN11, UBXN2A, UBXN2B, UBXN4, UBXN6, UBXN7, UBXN8, UCA1, UCHL3,
UCHL5, UCK1, UCK2, UCKL1, UCN2, UCP2, UCP3, UEVLD, UFC1, UFD1, UFD1-AS1, UFL1, UFM1, UFSP1, UFSP2, UGCG, UGDH, UGDH-AS1, UGGT1, UGGT2, UGP2, UGT1A1, UGT1A10, UGT1A12P, UGT1A3,
UGT1A4, UGT1A6, UGT1A7, UGT1A9, UGT2A2, UGT2A3, UGT2A3P7, UGT2B10, UGT2B4, UGT2B7, UGT3A1, UGT3A2, UGT8, UHMK1, UHRF1, UHRF2, UICLM, UIMC1, ULBP1, ULBP3, ULK1, ULK2, ULK3, ULK4, UMAD1,
UMODL1, UMPS, UNC119, UNC119B, UNC13B, UNC13D, UNC45A, UNC50, UNC5B, UNC5B-AS1, UNC5CL, UNC79, UNC80, UNC93A, UNC93B1, UNG, UNK, UNKL, UNKL-AS1, UPB1, UPF1, UPF2, UPF3A, UPF3B, UPK1B,
UPK2, UPK3A, UPK3B, UPP1, UPP2, UPP2-IT1, UPRT, UQCC1, UQCC2, UQCC3, UQCC4, UQCC5, UQCC6, UQCR10, UQCR11, UQCRB, UQCRB-AS1, UQCRBP2, UQCRC1, UQCRC2, UQCRFS1-DT, UQCRH, UQCRQ, URAD, URAHP,
URB1, URB2, URGCP, URGCP-MRPS24, URM1, UROC1, UROD, UROS, USB1, USE1, USF1, USF2, USF3, USH1C, USH1G, USH2A, USHBP1, USO1, USP1, USP10, USP11, USP12, USP13, USP14, USP15,
USP16, USP18, USP19, USP2, USP2-AS1, USP20, USP21, USP22, USP24, USP25, USP27X, USP27X-DT, USP28, USP3, USP3-AS1, USP30, USP31, USP32, USP33, USP34, USP34-DT, USP35, USP36, USP37, USP38,
USP38-DT, USP39, USP4, USP40, USP42, USP43, USP44, USP45, USP46, USP46-DT, USP47, USP48, USP49, USP5, USP53, USP54, USP6NL, USP6NL-AS1, USP7, USP7-AS1, USP8, USP9X, USPL1, UST, UTP11,
UTP14A, UTP15, UTP18, UTP20, UTP23, UTP25, UTP3, UTP4, UTP6, UTRN, UTS2B, UVRAG, UVSSA, UXS1, UXT, UXT-AS1, VAC14, VAMP1, VAMP2, VAMP3, VAMP4, VAMP5, VAMP7, VAMP8, VANGL1,
VANGL2, VAPA, VAPB, VARS1, VARS2, VASH2, VASN, VASP, VAT1, Vault-3, VAV2, VAV3, VAX1, VAX2, VBP1, VCAN, VCAN-AS1, VCF1, VCF2, VCL, VCP, VCPIP1, VCPKMT, VDAC1, VDAC2,
VDAC3, VDR, VEGFA, VEGFB, VEGFD, VEPH1, VESTAR, VEZF1, VEZT, VGF, VGLL1, VGLL3, VGLL4, VHL, VIL1, VILL, VIM, VIM-AS1, VIPAS39, VIPR1, VIRMA, VIRMA-DT, VKORC1, VKORC1L1, VLDLR,
VLDLR-AS1, VMA12, VMA21, VMA22, VMAC, VMP1, VN1R6P, VNN1, VNN2, VNN3P, VOPP1, VPS11, VPS13A, VPS13A-AS1, VPS13B, VPS13B-DT, VPS13C, VPS13D, VPS16, VPS18, VPS25, VPS26A, VPS26B, VPS26C, VPS28,
VPS29, VPS33A, VPS33B, VPS33B-DT, VPS35, VPS35L, VPS36, VPS37A, VPS37B, VPS37C, VPS37D, VPS39, VPS41, VPS45, VPS4A, VPS4B, VPS50, VPS51, VPS52, VPS53, VPS54, VPS72, VPS8, VPS9D1, VPS9D1-AS1,
VRK1, VRK2, VRK3, VRTN, VSIG1, VSIG10, VSIG10L, VSIG2, VSIR, VSNL1, VSTM2A, VSTM2L, VSTM4, VSTM5, VTA1, VTCN1, VTI1A, VTI1B, VTN, VTRNA1-1, VTRNA1-2, VTRNA1-3, VTRNA2-1, VWA1, VWA2,
VWA3A, VWA3B, VWA5A, VWA5B1, VWA5B2, VWA7, VWA8, VWA8-AS1, VWC2L, VWCE, VWDE, VXN, WAC, WAPL, WAPL-DT, WARS1, WARS2, WARS2-AS1, WAS, WASF1, WASF2, WASF3, WASH2P, WASH3P, WASH6P,
WASHC2A, WASHC2C, WASHC2FP, WASHC3, WASHC4, WASHC5, WASL, WASL-DT, WBP1, WBP11, WBP2, WBP2NL, WBP4, WDCP, WDFY1, WDFY2, WDFY3, WDFY3-AS2, WDFY4, WDHD1, WDPCP, WDR1, WDR11, WDR11-DT, WDR12,
WDR13, WDR18, WDR19, WDR20, WDR24, WDR25, WDR26, WDR27, WDR3, WDR31, WDR33, WDR35, WDR35-DT, WDR36, WDR37, WDR38, WDR4, WDR41, WDR43, WDR44, WDR45, WDR45B, WDR46, WDR47, WDR48,
WDR5, WDR53, WDR54, WDR55, WDR59, WDR5B, WDR5B-DT, WDR6, WDR62, WDR64, WDR7, WDR7-OT1, WDR70, WDR72, WDR73, WDR74, WDR75, WDR76, WDR77, WDR81, WDR82, WDR83, WDR83OS, WDR86, WDR86-AS1,
WDR87, WDR89, WDR90, WDR91, WDR93, WDSUB1, WDTC1, WEE1, WEE2-AS1, WFDC1, WFDC13, WFDC21P, WFDC3, WFIKKN1, WFS1, WHAMM, WHR1, WHRN, WHSC1L2P, WIPF1, WIPF2, WIPF3, WIPI1, WIPI2, WIZ,
WLS, WNK1, WNK2, WNK3, WNK4, WNT10A, WNT11, WNT2, WNT2B, WNT3, WNT3A, WNT5B, WNT7A, WNT7B, WNT9B, WRAP53, WRAP73, WRN, WRNIP1, WSB1, WSB2, WSCD1, WSCD2, WT1-AS, WTAP,
WTAPP1, WTIP, WWC1, WWC2, WWC2-AS2, WWC3, WWOX, WWOX-AS2, WWP1, WWP1-AS1, WWP2, WWTR1, WWTR1-AS1, XAB2, XBP1, XDH, XIAP, XIRP1, XIST, XK, XKR4-AS1, XKR6, XKR7, XKR8, XKR9,
XKRX, XNDC1N, XPA, XPC, XPNPEP1, XPNPEP2, XPNPEP3, XPO1, XPO4, XPO5, XPO6, XPO7, XPOT, XPOTP1, XPR1, XRCC1, XRCC2, XRCC3, XRCC4, XRCC5, XRCC6, XRCC6P3, XRN1, XRN2, XRRA1,
XTBD1, XXYLT1, XXYLT1-AS1, XYLB, XYLT1, XYLT2, YAE1, YAE1-DT, YAF2, YAP1, YAP1-DT, YARS1, YARS2, YBEY, YBX1, YBX1P7, YBX2, YBX3, YDJC, YEATS2, YEATS4, YES1, YIF1A, YIF1B, YIPF1,
YIPF2, YIPF3, YIPF4, YIPF5, YIPF6, YIPF7, YJU2, YJU2B, YKT6, YLPM1, YME1L1, YOD1, YPEL1, YPEL2, YPEL3, YPEL3-DT, YPEL4, YPEL5, YRDC, YTHDC1, YTHDC2, YTHDF1, YTHDF2, YTHDF3, YTHDF3P1,
YWHAB, YWHAE, YWHAEP7, YWHAG, YWHAH, YWHAQ, YWHAZ, YY1, YY1AP1, Y_RNA, Z73495.1, Z82214.1, Z82217.1, Z82243.1, Z82244.1, Z82244.2, Z93241.1, Z93930.2, Z93930.3, Z94721.1, Z95114.4, Z95331.1, Z96074.1, Z97192.1, Z97192.3,
Z97198.1, Z97205.1, Z97205.2, Z97353.2, Z97653.1, Z98752.4, Z99289.2, Z99572.1, Z99716.1, Z99774.1, Z99943.1, ZAR1L, ZBBX, ZBED1, ZBED11, ZBED3, ZBED3-AS1, ZBED4, ZBED5, ZBED5-AS1, ZBED6, ZBED8, ZBED8L, ZBP1, ZBTB1,
ZBTB10, ZBTB11, ZBTB11-AS1, ZBTB12, ZBTB14, ZBTB16, ZBTB17, ZBTB18, ZBTB2, ZBTB20, ZBTB20-AS1, ZBTB20-AS3, ZBTB20-AS4, ZBTB20-AS5, ZBTB21, ZBTB22, ZBTB24, ZBTB25, ZBTB26, ZBTB3, ZBTB33, ZBTB34, ZBTB35, ZBTB37, ZBTB38,
ZBTB39, ZBTB4, ZBTB40, ZBTB41, ZBTB42, ZBTB43, ZBTB44, ZBTB44-DT, ZBTB45, ZBTB46, ZBTB47, ZBTB48, ZBTB49, ZBTB5, ZBTB6, ZBTB7A, ZBTB7B, ZBTB7C, ZBTB8A, ZBTB9, ZC2HC1C, ZC3H10, ZC3H11A, ZC3H11D, ZC3H12A,
ZC3H12C, ZC3H12D, ZC3H13, ZC3H14, ZC3H15, ZC3H18, ZC3H3, ZC3H4, ZC3H6, ZC3H7A, ZC3H7B, ZC3H8, ZC3HAV1, ZC3HAV1L, ZC3HC1, ZC4H2, ZCCHC10, ZCCHC10P1, ZCCHC14, ZCCHC17, ZCCHC2, ZCCHC24, ZCCHC4, ZCCHC7, ZCCHC8,
ZCCHC9, ZCRB1, ZCWPW1, ZCWPW2, ZDHHC1, ZDHHC11, ZDHHC12, ZDHHC13, ZDHHC14, ZDHHC16, ZDHHC17, ZDHHC18, ZDHHC2, ZDHHC20, ZDHHC20P2, ZDHHC21, ZDHHC23, ZDHHC24, ZDHHC3, ZDHHC4, ZDHHC5, ZDHHC6, ZDHHC7, ZDHHC8, ZDHHC8BP,
ZDHHC9, ZEB1, ZEB1-AS1, ZEB2, ZER1, ZFAND1, ZFAND2A, ZFAND2A-DT, ZFAND2B, ZFAND3, ZFAND3-DT, ZFAND4, ZFAND5, ZFAND6, ZFAS1, ZFAT, ZFC3H1, ZFHX2, ZFHX3, ZFHX3-AS1, ZFHX4, ZFHX4-AS1, ZFP1, ZFP14, ZFP2,
ZFP3-DT, ZFP30, ZFP36, ZFP36L1, ZFP36L2, ZFP37, ZFP41, ZFP42, ZFP57, ZFP62, ZFP64, ZFP69, ZFP90, ZFP91, ZFPL1, ZFPM1, ZFR, ZFR2, ZFTA, ZFTRAF1, ZFX, ZFX-AS1, ZFY, ZFYVE1, ZFYVE16,
ZFYVE19, ZFYVE21, ZFYVE26, ZFYVE27, ZFYVE28, ZFYVE9, ZG16, ZG16B, ZGPAT, ZGRF1, ZHX1, ZHX1-C8orf76, ZHX2, ZHX3, ZIC1, ZIC2, ZIC4, ZKSCAN1, ZKSCAN2, ZKSCAN2-DT, ZKSCAN3, ZKSCAN4, ZKSCAN5, ZKSCAN8, ZMAT1,
ZMAT2, ZMAT3, ZMAT5, ZMIZ1, ZMIZ1-AS1, ZMIZ2, ZMPSTE24, ZMYM1, ZMYM2, ZMYM3, ZMYM4, ZMYM5, ZMYM6, ZMYND10, ZMYND11, ZMYND12, ZMYND15, ZMYND19, ZMYND8, ZNF10, ZNF100, ZNF101, ZNF106, ZNF107, ZNF112,
ZNF114, ZNF12, ZNF121, ZNF132, ZNF133, ZNF134, ZNF136, ZNF138, ZNF14, ZNF140, ZNF141, ZNF142, ZNF143, ZNF143-AS1, ZNF146, ZNF148, ZNF155, ZNF16, ZNF160, ZNF165, ZNF169, ZNF17, ZNF174, ZNF175, ZNF18,
ZNF180, ZNF181, ZNF182, ZNF184, ZNF185, ZNF189, ZNF19, ZNF195, ZNF2, ZNF20, ZNF200, ZNF202, ZNF205, ZNF207, ZNF211, ZNF212, ZNF213, ZNF213-AS1, ZNF214, ZNF215, ZNF217, ZNF219, ZNF22, ZNF22-AS1, ZNF221,
ZNF222, ZNF223, ZNF224, ZNF225, ZNF225-AS1, ZNF226, ZNF227, ZNF229, ZNF23, ZNF230, ZNF230-DT, ZNF232, ZNF232-AS1, ZNF233, ZNF234, ZNF235, ZNF236, ZNF236-DT, ZNF239, ZNF24, ZNF248, ZNF25, ZNF25-DT, ZNF250, ZNF251,
ZNF252P, ZNF252P-AS1, ZNF253, ZNF254, ZNF256, ZNF26, ZNF260, ZNF263, ZNF264, ZNF266, ZNF268, ZNF271P, ZNF273, ZNF274, ZNF276, ZNF276-AS1, ZNF277, ZNF28, ZNF280A, ZNF280B, ZNF280C, ZNF280D, ZNF281, ZNF282, ZNF283,
ZNF284, ZNF285, ZNF286A, ZNF286B, ZNF292, ZNF295-AS1, ZNF296, ZNF3, ZNF30, ZNF300, ZNF302, ZNF304, ZNF316, ZNF317, ZNF318, ZNF319, ZNF32, ZNF320, ZNF321P, ZNF322, ZNF324, ZNF324B, ZNF326, ZNF329, ZNF331,
ZNF333, ZNF334, ZNF335, ZNF337, ZNF337-AS1, ZNF33A, ZNF33B, ZNF34, ZNF341, ZNF341-AS1, ZNF343, ZNF345, ZNF346, ZNF347, ZNF35, ZNF350, ZNF354A, ZNF354B, ZNF354C, ZNF358, ZNF362, ZNF367, ZNF37A, ZNF37BP, ZNF383,
ZNF384, ZNF385A, ZNF385B, ZNF385C, ZNF385D, ZNF391, ZNF394, ZNF395, ZNF396, ZNF397, ZNF398, ZNF407, ZNF407-AS1, ZNF408, ZNF41, ZNF410, ZNF414, ZNF416, ZNF417, ZNF418, ZNF419, ZNF420, ZNF423, ZNF425, ZNF426,
ZNF426-DT, ZNF428, ZNF43, ZNF430, ZNF431, ZNF432, ZNF433, ZNF433-AS1, ZNF436, ZNF436-AS1, ZNF438, ZNF439, ZNF44, ZNF440, ZNF441, ZNF442, ZNF443, ZNF444, ZNF445, ZNF446, ZNF449, ZNF45, ZNF451, ZNF460, ZNF460-AS1,
ZNF461, ZNF462, ZNF468, ZNF470, ZNF470-DT, ZNF471, ZNF473, ZNF474, ZNF475, ZNF479, ZNF48, ZNF480, ZNF483, ZNF484, ZNF485, ZNF487, ZNF488, ZNF490, ZNF491, ZNF496, ZNF497, ZNF500, ZNF501, ZNF502, ZNF503,
ZNF503-AS1, ZNF503-AS2, ZNF506, ZNF507, ZNF510, ZNF511, ZNF511-PRAP1, ZNF512, ZNF512B, ZNF513, ZNF514, ZNF516, ZNF516-AS1, ZNF516-DT, ZNF517, ZNF518A, ZNF518B, ZNF519, ZNF521, ZNF524, ZNF525, ZNF526, ZNF527, ZNF528, ZNF528-AS1,
ZNF529, ZNF529-AS1, ZNF530, ZNF532, ZNF540, ZNF541, ZNF542P, ZNF543, ZNF544, ZNF546, ZNF547, ZNF548, ZNF549, ZNF550, ZNF551, ZNF552, ZNF554, ZNF555, ZNF556, ZNF557, ZNF558, ZNF559, ZNF559-ZNF177, ZNF561, ZNF561-AS1,
ZNF562, ZNF563, ZNF564, ZNF565, ZNF566, ZNF566-AS1, ZNF567, ZNF568, ZNF569, ZNF56P, ZNF57, ZNF570, ZNF571, ZNF572, ZNF573, ZNF574, ZNF575, ZNF576, ZNF577, ZNF578, ZNF579, ZNF580, ZNF581, ZNF582, ZNF582-DT,
ZNF583, ZNF584, ZNF585A, ZNF585B, ZNF586, ZNF587, ZNF587B, ZNF589, ZNF592, ZNF593, ZNF594, ZNF594-DT, ZNF596, ZNF598, ZNF599, ZNF600, ZNF605, ZNF606, ZNF606-AS1, ZNF607, ZNF608, ZNF609, ZNF610, ZNF611, ZNF613,
ZNF614, ZNF615, ZNF616, ZNF618, ZNF619, ZNF620, ZNF621, ZNF622, ZNF623, ZNF624, ZNF625, ZNF627, ZNF628, ZNF629, ZNF630, ZNF638, ZNF639, ZNF641, ZNF644, ZNF646, ZNF649, ZNF649-AS1, ZNF652, ZNF652-AS1, ZNF653,
ZNF654, ZNF655, ZNF658, ZNF664, ZNF667, ZNF668, ZNF669, ZNF670, ZNF670-ZNF695, ZNF672, ZNF674, ZNF674-AS1, ZNF675, ZNF682, ZNF684, ZNF687, ZNF687-AS1, ZNF688, ZNF689, ZNF69, ZNF691, ZNF691-DT, ZNF692, ZNF692-DT, ZNF695,
ZNF696, ZNF697, ZNF699, ZNF7, ZNF70, ZNF700, ZNF701, ZNF702P, ZNF703, ZNF704, ZNF706, ZNF708, ZNF709, ZNF710, ZNF711, ZNF713, ZNF714, ZNF717, ZNF718, ZNF721, ZNF724, ZNF727, ZNF736, ZNF738, ZNF74,
ZNF740, ZNF746, ZNF747, ZNF747-DT, ZNF749, ZNF75A, ZNF75D, ZNF76, ZNF761, ZNF763, ZNF764, ZNF765, ZNF766, ZNF767P, ZNF768, ZNF77, ZNF770, ZNF771, ZNF772, ZNF773, ZNF774, ZNF775, ZNF775-AS1, ZNF776, ZNF778,
ZNF778-DT, ZNF780A, ZNF780B, ZNF781, ZNF782, ZNF783, ZNF784, ZNF785, ZNF786, ZNF787, ZNF789, ZNF79, ZNF790, ZNF791, ZNF792, ZNF793, ZNF793-AS1, ZNF799, ZNF8, ZNF8-DT, ZNF8-ERVK3-1, ZNF800, ZNF804B, ZNF805, ZNF808,
ZNF81, ZNF813, ZNF814, ZNF816, ZNF816-ZNF321P, ZNF818P, ZNF821, ZNF823, ZNF827, ZNF829, ZNF83, ZNF830, ZNF833P, ZNF836, ZNF837, ZNF839, ZNF839P1, ZNF84, ZNF84-DT, ZNF841, ZNF843, ZNF844, ZNF845, ZNF850, ZNF850-DT,
ZNF852, ZNF860, ZNF862, ZNF865, ZNF875, ZNF878, ZNF879, ZNF880, ZNF888, ZNF891, ZNF892, ZNF91, ZNF92, ZNF93, ZNFX1, ZNG1A, ZNG1E, ZNG1F, ZNHIT1, ZNHIT2, ZNHIT3, ZNHIT6, ZNRD2, ZNRF1, ZNRF2,
ZNRF3, ZNRF3-AS1, ZP3, ZPBP, ZPLD2P, ZPR1, ZRANB2, ZRANB2-DT, ZRANB3, ZRSR2, ZSCAN10, ZSCAN12, ZSCAN16, ZSCAN16-AS1, ZSCAN2, ZSCAN20, ZSCAN21, ZSCAN22, ZSCAN23, ZSCAN25, ZSCAN26, ZSCAN29, ZSCAN30, ZSCAN31, ZSCAN32,
ZSCAN5A, ZSCAN5A-AS1, ZSCAN9, ZSWIM1, ZSWIM2, ZSWIM3, ZSWIM4, ZSWIM5, ZSWIM6, ZSWIM7, ZSWIM8, ZSWIM9, ZUP1, ZW10, ZWILCH, ZWINT, ZXDA, ZXDB, ZXDC, ZYG11A, ZYG11B, ZYX, ZZEF1, ZZZ3
